microRNA set: IDI1
Species: Homo sapiens
Database: miEAA, NPInter mature

microRNAs (76):
- hsa-miR-103a-2-5p
- hsa-miR-107
- hsa-miR-1178-3p
- hsa-miR-1179
- hsa-miR-1197
- hsa-miR-141-3p
- hsa-miR-151a-3p
- hsa-miR-154-3p
- hsa-miR-155-3p
- hsa-miR-186-3p
- hsa-miR-195-3p
- hsa-miR-200a-5p
- hsa-miR-204-5p
- hsa-miR-205-3p
- hsa-miR-2052
- hsa-miR-2054
- hsa-miR-208a-3p
- hsa-miR-208b-3p
- hsa-miR-20b-3p
- hsa-miR-211-5p
- hsa-miR-219a-5p
- hsa-miR-22-3p
- hsa-miR-302b-3p
- hsa-miR-302c-3p
- hsa-miR-302d-3p
- hsa-miR-31-3p
- hsa-miR-3120-3p
- hsa-miR-3143
- hsa-miR-3148
- hsa-miR-323a-3p
- hsa-miR-338-3p
- hsa-miR-33a-3p
- hsa-miR-340-3p
- hsa-miR-380-3p
- hsa-miR-4251
- hsa-miR-4263
- hsa-miR-4272
- hsa-miR-4288
- hsa-miR-4310
- hsa-miR-4329
- hsa-miR-449c-3p
- hsa-miR-450b-3p
- hsa-miR-452-3p
- hsa-miR-485-3p
- hsa-miR-487a-3p
- hsa-miR-490-3p
- hsa-miR-499a-3p
- hsa-miR-507
- hsa-miR-513a-3p
- hsa-miR-526b-3p
- hsa-miR-539-5p
- hsa-miR-543
- hsa-miR-545-3p
- hsa-miR-548a-5p
- hsa-miR-548b-3p
- hsa-miR-548c-3p
- hsa-miR-548d-3p
- hsa-miR-548h-5p
- hsa-miR-548i
- hsa-miR-548j-5p
- hsa-miR-548k
- hsa-miR-548l
- hsa-miR-548n
- hsa-miR-548w
- hsa-miR-557
- hsa-miR-559
- hsa-miR-570-3p
- hsa-miR-577
- hsa-miR-582-3p
- hsa-miR-590-3p
- hsa-miR-607
- hsa-miR-623
- hsa-miR-664a-3p
- hsa-miR-665
- hsa-miR-922
- hsa-miR-943
